Organism: Homo sapiens
Source: Probes & Drugs

Targets (5):
- MAPT (microtubule associated protein tau): biochemical pActivity 4.7
- MAPK1 (mitogen-activated protein kinase 1): biochemical pActivity 4.5
- ALDH1A1 (aldehyde dehydrogenase 1 family member A1): biochemical pActivity 4.4
- FTL (ferritin light chain): biochemical pActivity 4.4
- TGR: biochemical pActivity 4.35

Compound: WAY-354715
